microRNA set: SLC39A1
Species: Homo sapiens
Database: miEAA, miRTarBase mature

microRNAs (31):
hsa-miR-346, hsa-miR-1913, hsa-miR-192-5p, hsa-miR-1231, hsa-miR-4288, hsa-miR-96-5p, hsa-miR-6758-3p, hsa-miR-128-1-5p, hsa-miR-877-5p, hsa-miR-4515, hsa-miR-6892-3p, hsa-miR-324-3p, hsa-miR-6788-3p, hsa-miR-3655, hsa-miR-6781-3p, hsa-miR-6845-5p, hsa-miR-215-5p, hsa-miR-128-2-5p, hsa-miR-632, hsa-miR-6877-3p, hsa-miR-6819-3p, hsa-miR-4726-5p, hsa-miR-1227-5p, hsa-miR-2682-3p, hsa-miR-4640-5p,
hsa-miR-3194-5p, hsa-miR-642a-5p, hsa-miR-18a-3p, hsa-miR-2276-5p, hsa-miR-6762-5p, hsa-miR-30c-5p
